Organism: Rattus norvegicus
Source: Reactome, Enrichment Map gene sets
Note: members projected from human orthologs

Genes (28):
Clp1, Cpsf1, Cpsf2, Cpsf3, Cpsf4, Cpsf6, Cpsf7, Cstf1, Cstf2, Cstf2t, Cstf3, Fip1l1, Lsm10, Lsm11, Ncbp1, Ncbp2, Nudt21, Pabpn1, Papola, Pcf11, Slbp, Snrpb, Snrpd3, Snrpe, Snrpf,
Snrpg, Sympk, Zfp473

Pathway: Processing of Capped Intronless Pre-mRNA
Identifier: R-RNO-75067.1
